Organism: Gallus gallus
Source: Gene Ontology annotations
Aspect: cellular component
Evidence codes: IBA biological aspect of ancestor; IEA electronic annotation; ISS sequence or structural similarity; TAS traceable author statement

Genes annotated directly (16):
- ERAL1: is active in, IBA | located in, IEA; ISS
- MDH2 (malate dehydrogenase 2): is active in, IEA | located in, TAS
- ALAS1 (5'-aminolevulinate synthase 1): is active in, IEA | located in, TAS; IEA
- GOT2 (glutamic-oxaloacetic transaminase 2): is active in, IEA | located in, TAS; IEA
- SPATA18 (spermatogenesis associated 18): is active in, IBA | located in, IEA; ISS
- OTC (ornithine carbamoyltransferase): located in, TAS; IEA; ISS
- FASTKD2 (FAST kinase domains 2): is active in, IBA; IEA | located in, IEA
- PCK2: is active in, IBA | located in, TAS
- CS (citrate synthase): is active in, IBA | located in, TAS; IEA; ISS
- FECH (ferrochelatase): located in, TAS
- HSPD1 (heat shock protein family D (Hsp60) member 1): is active in, IBA | located in, ISS; IEA
- SIRT3 (sirtuin 3): part of, IEA
- C1QBP (complement C1q binding protein): is active in, IBA | located in, IEA | part of, IEA
- METTL15: is active in, IBA; IEA | located in, IEA
- PRIMPOL (primase and DNA directed polymerase): is active in, IBA | located in, ISS; IEA
- A0A8V0YNK0: colocalizes with, IEA

Genes annotated directly: located in, IEA (114):
- A0A8V0XH79
- A0A8V0YYD2
- A0A8V0ZIN8
- AADAT (aminoadipate aminotransferase)
- ABHD11 (abhydrolase domain containing 11)
- ACADL (acyl-CoA dehydrogenase, long chain)
- ACADSB (acyl-CoA dehydrogenase, short/branched chain)
- ACOT11 (acyl-CoA thioesterase 11)
- ACOT7 (acyl-CoA thioesterase 7)
- ACSS1A (acyl-CoA synthetase short chain family member 1A)
- ALDH18A1 (aldehyde dehydrogenase 18 family member A1)
- BCKDHA (branched chain keto acid dehydrogenase E1, alpha polypeptide)
- BCKDK (branched chain keto acid dehydrogenase kinase)
- BCL2L1 (BCL2 like 1)
- BDH1A (3-hydroxybutyrate dehydrogenase 1A)
- BLOC1S1 (biogenesis of lysosomal organelles complex 1 subunit 1)
- CBR4 (carbonyl reductase 4)
- COQ5 (coenzyme Q5, methyltransferase)
- DARS2
- DGLUCY (D-glutamate cyclase)
- DHX30 (DExH-box helicase 30)
- DLAT (dihydrolipoamide S-acetyltransferase)
- DLST (dihydrolipoamide S-succinyltransferase)
- DNAJA3 (DnaJ heat shock protein family (Hsp40) member A3)
- ECI1 (enoyl-CoA delta isomerase 1)
- ETFA (electron transfer flavoprotein alpha subunit)
- F1P137
- FARS2
- FDXACB1 (ferredoxin-fold anticodon binding domain containing 1)
- GCAT (glycine C-acetyltransferase)
- GFM1
- GFM2
- GLUD2 (glutamate dehydrogenase 2)
- GRPEL2
- GUF1 (GUF1 homolog, GTPase)
- HADH (hydroxyacyl-CoA dehydrogenase)
- HIBCH (3-hydroxyisobutyryl-CoA hydrolase)
- IARS2
- LOC107050147
- LOC107050773 (uncharacterized LOC107050773)
- LOC112532644 (steroidogenic acute regulatory protein, mitochondrial-like)
- LOC121106941 (estradiol 17-beta-dehydrogenase 8-like)
- LOC121108229 (NAD-dependent malic enzyme, mitochondrial-like)
- LOC121108947
- LRPPRC (leucine rich pentatricopeptide repeat containing)
- LRRK2 (leucine rich repeat kinase 2)
- MAIP1
- MCAT (malonyl-CoA-acyl carrier protein transacylase)
- METTL4 (methyltransferase like 4)
- MRM1
- MRPL12
- MRPL44
- MRPS15
- MRPS16
- MTERF3
- MTG1
- MTG2
- MTHFD2 (methylenetetrahydrofolate dehydrogenase (NADP+ dependent) 2, methenyltetrahydrofolate cyclohydrolase)
- MTHFS (methenyltetrahydrofolate synthetase)
- MTRES1
- MUT (methylmalonyl-CoA mutase)
- NDUFA10 (NADH:ubiquinone oxidoreductase subunit A10)
- NDUFA9 (NADH:ubiquinone oxidoreductase subunit A9)
- NDUFAF8 (NADH:ubiquinone oxidoreductase complex assembly factor 8)
- NEURL4 (neuralized E3 ubiquitin protein ligase 4)
- NFS1 (NFS1, cysteine desulfurase)
- NIPSNAP1 (nipsnap homolog 1)
- NIPSNAP2 (nipsnap homolog 2)
- NME6 (NME/NM23 nucleoside diphosphate kinase 6)
- NUBPL (nucleotide binding protein like)
- NUDT1 (nudix hydrolase 1)
- OGDH (oxoglutarate dehydrogenase)
- OGDHL (oxoglutarate dehydrogenase like)
- PARK7 (Parkinsonism associated deglycase)
- PCCA (propionyl-CoA carboxylase alpha subunit)
- PCCB (propionyl-CoA carboxylase beta subunit)
- PDE12 (phosphodiesterase 12)
- PDHX (pyruvate dehydrogenase complex component X)
- PDK1 (pyruvate dehydrogenase kinase 1)
- PDK3 (pyruvate dehydrogenase kinase 3)
- PDK4 (pyruvate dehydrogenase kinase 4)
- PDSS1 (prenyl (decaprenyl) diphosphate synthase, subunit 1)
- PMPCA
- PMPCB
- PNPT1 (polyribonucleotide nucleotidyltransferase 1)
- POLDIP2 (DNA polymerase delta interacting protein 2)
- POLG (DNA polymerase gamma, catalytic subunit)
- POLG2 (DNA polymerase gamma 2, accessory subunit)
- POLRMT
- PPM1K (protein phosphatase, Mg2+/Mn2+ dependent 1K)
- PPTC7 (PTC7 protein phosphatase homolog)
- PRODH (proline dehydrogenase 1)
- PTCD3 (pentatricopeptide repeat domain 3)
- RCC1L (RCC1 like)
- REXO2 (RNA exonuclease 2)
- RPUSD3 (RNA pseudouridylate synthase domain containing 3)
- RPUSD4 (RNA pseudouridylate synthase domain containing 4)
- SARDH (sarcosine dehydrogenase)
- SARS2
- SOD2
- SUCLA2 (succinate-CoA ligase ADP-forming beta subunit)
- SUCLG2 (succinate-CoA ligase GDP-forming beta subunit)
- TFAM
- TIMM44
- TOP3A (topoisomerase (DNA) III alpha)
- TRAP1 (TNF receptor associated protein 1)
- TRMT2B (tRNA methyltransferase 2 homolog B)
- TRMT5 (tRNA methyltransferase 5)
- TRMT61B (tRNA methyltransferase 61B)
- TST (thiosulfate sulfurtransferase)
- TTC4 (tetratricopeptide repeat domain 4)
- TYMS (thymidylate synthetase)
- YARS2 (tyrosyl-tRNA synthetase 2)
- YWHAG (tyrosine 3-monooxygenase/tryptophan 5-monooxygenase activation protein gamma)

Genes annotated directly: is active in, IBA | located in, IEA (22):
ACSM3 ACSS3 AK3 AK4 CLPX ETFBKMT LACTB2 LOC101750690 LONP1 LYRM7 MIPEP NSUN3 NSUN4 PDHA2 PDPR PITRM1 PUSL1 SIRT4 SIRT5 TBRG4 TFB2M TRUB2

Genes annotated directly: is active in, IEA (26):
- AASS (aminoadipate-semialdehyde synthase)
- ACAT1 (acetyl-CoA acetyltransferase 1)
- ALDH2 (aldehyde dehydrogenase 2 family member)
- ALDH5A1 (aldehyde dehydrogenase 5 family member A1)
- ALDH7A1 (aldehyde dehydrogenase 7 family member A1)
- COQ3 (coenzyme Q3, methyltransferase)
- CPT2 (carnitine palmitoyltransferase 2)
- DHTKD1 (dehydrogenase E1 and transketolase domain containing 1)
- DLD (dihydrolipoamide dehydrogenase)
- ELAC2 (elaC ribonuclease Z 2)
- FPGS (folylpolyglutamate synthase)
- GCDH (glutaryl-CoA dehydrogenase)
- GLS2 (glutaminase 2)
- GPT2 (glutamic--pyruvic transaminase 2)
- HIBADH (3-hydroxyisobutyrate dehydrogenase)
- IDH3A (isocitrate dehydrogenase 3 (NAD(+)) alpha)
- IVD (isovaleryl-CoA dehydrogenase)
- MRM3
- MYG1 (MYG1 exonuclease)
- NAMPTP1 (nicotinamide phosphoribosyltransferase pseudogene 1)
- NMNAT3 (nicotinamide nucleotide adenylyltransferase 3)
- PRORP (protein only RNase P catalytic subunit)
- RBFA (ribosome binding factor A (putative))
- SDHB (succinate dehydrogenase complex iron sulfur subunit B)
- SLIRP (SRA stem-loop interacting RNA binding protein)
- TRMT10C

Genes annotated directly: is active in, IEA | located in, IEA (16):
ABAT, BCKDHB, ALDH4A1, DBT, ECHS1, MOCS1, HSPA9, MCCC1, RTN4IP1, MRM2, GTPBP10, MCCC2, MTHFD1L, ADHFE1, NADK2, FLAD1

Genes annotated directly: located in, IEA; ISS (6):
ADPRHL2, FDX1, HAGH, HMGCL, STAR, SUPV3L1

Genes annotated directly: is active in, IBA (15):
- ACSM4 (acyl-CoA synthetase medium-chain family member 4)
- ACSM5 (acyl-CoA synthetase medium-chain family member 5)
- BOLA3 (bolA family member 3)
- DMGDH (dimethylglycine dehydrogenase)
- EXD2 (exonuclease 3'-5' domain containing 2)
- FASTK (Fas activated serine/threonine kinase)
- FASTKD1 (FAST kinase domains 1)
- FASTKD3 (FAST kinase domains 3)
- FDPS (farnesyl diphosphate synthase)
- IBA57 (IBA57 homolog, iron-sulfur cluster assembly)
- ISCU (iron-sulfur cluster assembly enzyme)
- MLYCD (malonyl-CoA decarboxylase)
- MTERF2
- TFB1M
- UQCC2 (ubiquinol-cytochrome c reductase complex assembly factor 2)

Genes annotated directly: is active in, IBA; IEA (4):
- ANGEL2 (angel homolog 2)
- NRDC (nardilysin convertase)
- NLN (neurolysin)
- PTCD1 (pentatricopeptide repeat domain 1)

Genes annotated directly: located in, ISS; IEA (4):
- BDH1
- EARS2
- TMLHE (trimethyllysine hydroxylase, epsilon)
- TUFM

Further genes annotated to more specific terms (74):
MRPL49 MRPS10 MRPS18A MRPL22 MRPL42 MRPL30 DNAJC15 MRPL36 HADHA A0A8V0XMD7 MRPL51 MRPL48 MRPL37 DAP3 MRPL53 MRPL20 MRPS2 MRPS22 MRPS11 UQCRC1 MRPL3 MRPS30 MRPL17 POLQ MRPS31
DDX28 MRPS34 MRPS9 CHCHD1 MRPL21 MRPS5 MRPL2 ATAD3B MRPL1 MRPS27 MRPS12 MRPS35 MRPL43 MRPS18C TERT ATP5B TOP1MT TPD52 MRPL46 DNA2 MRPL47 MRPL32 MRPS14 MRPS6 MRPL57
MRPL19 MRPL50 GRSF1 MRPL55 VDAC2 MRPL39 MRPL16 MRPL41 LRRC59 TWNK MRPL28 MRPS26 MRPL15 MRPL40 MRPL27 LOC121107538 FASTKD5 MRPS17 MRPL58 A0A8V1A7B7 MRPL23 MRPL10 MRPS7 SSBP1

GO term: mitochondrial matrix
The gel-like material, with considerable fine structure, that lies in the matrix space, or lumen, of a mitochondrion. It contains the enzymes of the tricarboxylic acid cycle and, in some organisms, the enzymes concerned with fatty acid oxidation.
Identifier: GO:0005759
Synonyms: mitochondrial lumen
Parent terms: is a intracellular organelle lumen; part of mitochondrion
Child terms with annotated genes: PAM complex, Tim23 associated import motor (3); gamma DNA polymerase complex (2); mitochondrial ribosome (64); mitochondrial endopeptidase Clp complex (1); mitochondrial fatty acid beta-oxidation multienzyme complex (1); mitochondrial processing peptidase complex (3); mitochondrial nucleoid (34)
